Transcription factor: ZNF69 (zinc finger protein 69)
Species: Homo sapiens
Database: ChEA3 tissue library, muscle
Content: genes co-expressed with the factor in samples of this tissue

Co-expressed genes (300):
RANBP17, USP6NL, ZNF544, ZC3H14, ZNF610, ZSCAN12, REST, DAAM1, PLEKHA5, DIP2B, PANK3, IFT81, ZNF561, SPECC1, LEPROTL1, WNK3, ARHGEF9, TJP1, FER, ZNF611, APOBEC4, GCNT2, ERC2, RAB3IP, KCTD1,
TLCD5, MAP9, ASXL3, FGD6, ENTPD4, TSPYL3, ZNF28, SYDE2, SLC38A1, ZFP82, PKP2, ZNF226, RSF1, ARHGAP42, CLHC1, SGPL1, RASAL2, ZNF660, DPY19L2P1, AKAP5, ROR1, CDH2, NEBL, MAP1B, CADPS,
SLC8A1, ZNF93, XPR1, ZNF320, PRICKLE1, ZNF597, MAGI1, MAPK1IP1L, TMEM41B, TMEM67, POFUT3, MYOCD, KIAA1958, TBCK, ZNF702P, AFF2, PRR14L, ZFYVE16, ZNF649, DDX52, PPP1R12A, ABAT, RP11-382A20.3, PPHLN1, ZNF813,
RAPGEF2, GABRB2, WEE1, ARMH4, ZNF850, N4BP2, TRPC1, KIDINS220, EXOC6B, PPP2R2B, MALT1, FRMD4B, KRT8P24, ZNF334, RP11-705C15.2, MYEF2, CNOT2, IFT88, PALM2AKAP2, PLCXD2, PHTF1, AC013429.5, MPDZ, NLK, LUZP1,
CXADR, DENND5B, ATF7IP2, MDGA2, EPHA4, RSPH3, ZNF439, ZNF254, NF1, DGKH, ACTR8, ALDH7A1, RPL23AP82, GOLGB1, KLHL7, WDR41, TRIM24, OR13H1, DNAJC6, SAMTOR, RIMOC1, AASS, TBC1D7, LRRC49, ZNF8,
PDLIM1P4, PPIP5K2, OXCT1, DNAH14, ADGRL3, ZDHHC13, OFD1, KCNA4, SLC31A1, ITSN1, CDK14, MTND1P21, VPS35, NSUN7, SH3GL3, FZD3, KDM6A, CFL1P3, STARD4, TRIM2, AAK1, RP11-190C22.1, SLC39A10, ZNF81, LLPH,
TMEM167A, SPAG16, FANCF, ZNF329, PHF20L1, EVI5, STRBP, GRIP1, PCDHA10, EGFEM1P, CEP290, ACER3, GPATCH2, KRABD5, ZMYM2, CEP295, CDKL2, RASL11B, MPHOSPH9, RP11-8P13.1, LRRC1, POLI, LDAH, ERC1, SPECC1L,
ZC2HC1A, ABI2, IL1RAP, AQR, FERMT1, MYL4, STK39, FBXO22, RPL17P19, RPSAP33, EMP2, WWC2, PIK3C2A, SUPT20H, DISC1, CBX5, RYR2, NSD3, DCTN5, KIF21A, SENP1, KIF3A, ZMAT4, MTAPP2, SERINC5,
EXOC2, STARD3NL, PIAS1, DDX18, CACNB2, SHROOM2, EPB41L4A, ZNF608, ARID2, BMP5, GNB5, SPRING1, FAM169A, ZNF260, SPTBN1, FPGT-TNNI3K, TRIM33, ERBB4, SCYL2, SORBS2, ETV1, DNAJC10, DOK6, CBL, PIGM,
SHROOM3, RPGRIP1L, MID1, CTNND1, OFD1P17, LRRC53, KATNAL1, CCNJL, GOLIM4, ZNF613, ZNF525, FBXL2, MYRFL, G3BP2, SELENOI, ATP7A, ZC4H2, CHN2, ERCC6L2, HEPH, TPR, SLC9A7P1, SS18, MINDY2, RUNX1T1,
ZNF382, FAT3, NSUN3, ITCH, SCAF11, CAND1, XRCC4, DENND5A, AGPAT4, GCNT2P1, ADAMTS3, CHML, RSPRY1, DSP, ATP6V0A2, TMEM68, SLC4A4, TP53BP1, PAWR, RC3H2, DZIP1L, GTF2F2P1, BMPR2, RPL5P1, STXBP4,
ZNF43, GDF11, FAM151B, CEP170, TANC2, PCDH7, SYT9, PBRM1, LAPTM4B, ALPK2, RGL1, CFL1P1, FBN2, HPS5, GPRIN3, NOL4L, BMP2K, GPR63, CC2D2A, COQ10BP2, AC080125.1, MAGI3, PHACTR3, MCC, MATCAP2
